Organism: Homo sapiens
Source: Enrichr library Cancer Cell Line Encyclopedia
Set type: genes highly expressed in a cancer cell line relative to other lines
Resource: https://portals.broadinstitute.org/ccle/home

Genes (340):
MARCHF8, ABCC4, ACKR1, ADAM6, ADAMTS3, ADCYAP1, AFF2, AGPAT4, AGPAT4-IT1, AIF1, AKAP19, ALAS2, ALS2, ANK1, AP1B1, APOBR, APOC1, APOL4, ARHGAP6, ARMC5, ARMC8, ARMH1, ART4, ATP13A4, ATP7B,
BMP2K, BOLA3-DT, BRSK1, C11orf21, C11orf40, C20orf96, CA1, CAGE1, CARD9, CASS4, CBFA2T3, CCDC181, CCDC7, CCDC9, CD300C, CD33, CD34, CD4, CD40LG, CD7, CD84, CEP57L1, CFAP210, CFAP97D1, CFHR2,
CFP, CLCN4, CLEC1B, CLSPN, CMTM5, COL20A1, COL23A1, COL6A5, CPA3, CPXM1, CR1, CR1L, CSF2RB, CTNNBL1, CTSW, CTTNBP2, CXorf65, CYP7B1, CYTL1, CYYR1, DCAF15, DLC1, DLK1, DMC1, DNAAF3,
DNAJC6, DOK2, DPEP2, DPP10, DUSP19, EPB41, EPB42, ERG, ERMAP, FABP2, FAM124B, FAM20B, FAM30A, FBLN2, FCER1A, FCER1G, FERMT3, FLJ41484, FN3K, FREM1, GAB3, GABBR1, GABRA1, GAPT, GATA1,
GATA2, GATA5, GBGT1, GCSAML, GFI1B, GJA4, GP1BA, GP9, GPR65, GPR85, GPSM3, GRAP2, GRIK1-AS1, GTPBP1, GYPA, GYPB, GYPE, HAVCR2, HBBP1, HBG2, HBQ1, HBS1L, HCST, HDAC10, HDC,
HEMGN, HPGD, HPGDS, HPSE2, HSH2D, HYAL3, ICAM4, ICAM5, IL23R, IL40, INKA1, IRAK3, IRX1, ITGA2B, ITGAM, JAK3, KAZN, KCNH2, KCNK5, KDM8, KEL, KIFAP3, KIT, KLF1, KLRG1,
LAMTOR1, LCP2, LDB1, LDLRAD4, LILRA3, LIMD2, LINC01590, LMO2, LOC100129858, LOC100131434, LOC100289509, LOC100505702, LOC100505930, LOC100506597, LOC100506816, LOC100507221, LOC144571, LOC219731, LOC284804, LOC388588, LOC401134, LOC439949, LOC643201, LOC728606, LOC731424,
LRP2, LRRC71, LST1, LTC4S, LTK, LYL1, MACO1, MAN2A2, MAPK8IP3, MATK, MED12, MEIOB, MEX3B, MIER2, MLC1, MMEL1, MMRN1, MPIG6B, MPL, MS4A3, MSS51, MTSS1, MYCT1, MYL4, MYO16,
MYO1F, MYOC, NAA80, NAALAD2, NCF4, NCR3, NFE2, NLK, NME8, NPL, NPRL3, NRROS, NTN1, NTRK1, NXF3, OCLM, OIT3, OSM, PBX2, PDE6G, PDZD8, PECAM1, PF4, PHACTR4, PIK3R6,
PITPNM2, PKLR, PLA2G6, PLCB2, PLEKHG1, PNMT, POGK, PPBP, PRG2, PRKCQ, PRKN, PRKY, PRR12, PSMA8, PTGDR2, PTGS1, PTPN7, RAB37, RASGRP2, RASGRP4, RBPMS2, RENBP, RFESD, RGS18, RGS6,
RHAG, RHCE, RHD, RHOG, RIPOR3, RNASE6, ROBO2, RRN3P2, RRP1B, RYR3, SAMSN1, SART1, SCARF1, SCUBE1, SELP, SETD1A, SF3A2, SHANK3, SHCBP1L, SIGLEC10, SLA2, SLC10A7, SLC12A6, SLC18A2, SLC35E2A,
SLC39A3, SLC45A3, SLC5A10, SMIM11, SMIM24, SOS1, SOSTDC1, SPI1, SPN, SPTA1, SPTBN2, SRCAP, SSBP3, STAP1, STARD8, STAT5A, STXBP5, SVOPL, SWT1, SYCP1, SYCP2L, SZT2, TADA3, TAL1, TAOK2,
TBC1D10C, TBC1D32, TESPA1, TEX15, TFEC, TFR2, TIE1, TLN1, TMCC2, TMIGD2, TNFRSF25, TRDC, TREML2, TRIM58, TSPAN32, TTLL10, TTTY14, TUBB1, TYROBP, UBASH3A, UNC13D, UROD, USP20, USP24, USP48,
UTS2, VN1R1, VPS36, WFDC1, WT1-AS, XAB2, XIRP2, YOD1, ZBTB16, ZFAND4, ZFP57, ZKSCAN3, ZNF385A, ZNF646, ZNF792

Gene set: CMK86 HAEMATOPOIETIC AND LYMPHOID TISSUE
